positive regulation of hormone secretion (GO:0046887)
Homo sapiens, miEAA, GO Annotations indirect mature

microRNAs (118):
- hsa-miR-148b-3p
- hsa-miR-765
- hsa-miR-539-5p
- hsa-miR-4500
- hsa-miR-367-3p
- hsa-miR-19b-2-5p
- hsa-miR-4698
- hsa-let-7a-5p
- hsa-miR-197-3p
- hsa-miR-32-5p
- hsa-miR-4768-5p
- hsa-miR-6808-5p
- hsa-miR-4328
- hsa-miR-605-5p
- hsa-miR-3529-5p
- hsa-miR-21-3p
- hsa-miR-1294
- hsa-let-7i-5p
- hsa-miR-6833-3p
- hsa-miR-507
- hsa-miR-7844-5p
- hsa-miR-766-5p
- hsa-miR-5001-3p
- hsa-miR-4710
- hsa-miR-92b-3p
- hsa-miR-4668-3p
- hsa-miR-124-3p
- hsa-miR-550a-3-5p
- hsa-miR-98-5p
- hsa-miR-92a-3p
- hsa-miR-4528
- hsa-miR-4441
- hsa-miR-454-3p
- hsa-miR-19a-5p
- hsa-miR-8061
- hsa-miR-550a-5p
- hsa-miR-3662
- hsa-miR-6800-5p
- hsa-miR-199a-5p
- hsa-miR-3606-3p
- hsa-miR-4282
- hsa-miR-7854-3p
- hsa-let-7e-5p
- hsa-miR-376a-5p
- hsa-miR-648
- hsa-miR-513c-3p
- hsa-miR-125a-5p
- hsa-let-7d-5p
- hsa-miR-670-3p
- hsa-miR-1298-5p
- hsa-miR-320e
- hsa-miR-433-3p
- hsa-miR-6074
- hsa-miR-520d-5p
- hsa-miR-3689d
- hsa-miR-940
- hsa-miR-505-3p
- hsa-miR-450b-5p
- hsa-miR-524-5p
- hsa-miR-8060
- hsa-miR-7154-3p
- hsa-miR-3191-5p
- hsa-let-7f-5p
- hsa-miR-1252-3p
- hsa-miR-7154-5p
- hsa-miR-3927-3p
- hsa-miR-557
- hsa-miR-128-3p
- hsa-miR-4763-3p
- hsa-miR-6894-5p
- hsa-miR-4727-5p
- hsa-miR-130a-3p
- hsa-miR-6851-5p
- hsa-miR-6893-5p
- hsa-miR-4769-3p
- hsa-miR-212-3p
- hsa-miR-1279
- hsa-miR-4270
- hsa-miR-145-5p
- hsa-miR-513a-3p
- hsa-miR-6809-3p
- hsa-miR-4760-5p
- hsa-miR-4295
- hsa-miR-3680-3p
- hsa-miR-759
- hsa-miR-664a-3p
- hsa-miR-122b-3p
- hsa-miR-6817-5p
- hsa-miR-25-3p
- hsa-miR-6754-5p
- hsa-miR-455-5p
- hsa-miR-202-3p
- hsa-miR-155-5p
- hsa-miR-6831-5p
- hsa-miR-363-3p
- hsa-miR-550b-2-5p
- hsa-let-7b-5p
- hsa-miR-6728-3p
- hsa-let-7g-5p
- hsa-miR-379-5p
- hsa-miR-8063
- hsa-miR-1271-3p
- hsa-miR-301a-3p
- hsa-miR-130b-3p
- hsa-miR-3666
- hsa-miR-33a-5p
- hsa-miR-221-3p
- hsa-miR-4458
- hsa-miR-339-5p
- hsa-miR-1-3p
- hsa-let-7c-5p
- hsa-miR-6738-3p
- hsa-miR-7847-3p
- hsa-miR-19b-1-5p
- hsa-miR-301b-3p
- hsa-miR-1207-5p
- hsa-miR-136-3p
- hsa-miR-33b-5p
